Endocrine cell, Gastrointestinal tract, Gastric Adenocarcinoma
Homo sapiens, CellMarker 2.0

Cell Ontology: CL:0000163
Papers: Dissecting transcriptional heterogeneity in primary gastric adenocarcinoma by single cell RNA sequencing. Gut 2020 (PMID 32532891)
Tissue: Gastrointestinal tract
Condition: Gastric Adenocarcinoma

Marker genes (1):
- CHGA (chromogranin A): experiment (PMID 32532891)
